Organism: Homo sapiens
Source: ChEA3 tissue library, brain
Content: genes co-expressed with the factor in samples of this tissue

Co-expressed genes (300):
MTPN, RAB3C, PRKAR1A, UBQLN1, G3BP2, CLTC, FEM1B, CNTN1, SPTBN1, RTN4, SERINC1, TMOD2, EPS15, KIF5C, MAPK1, MAP2, NDFIP2, PTPN11, ATP6V1A, HIPK3, ADGRL3, MYO5A, RLIM, ANK2, ARHGEF12,
PJA2, TBC1D9, PREPL, FAM169A, SYT11, MAP2K4, SARAF, OCRL, NDFIP1, RNF11, UHMK1, TRIM2, LMBRD2, DYNC1H1, PAFAH1B1, RAB6A, DCLK1, CLCN4, SCRN1, CAMSAP2, USP9X, PPP2CA, PLPPR4, DOK6, DNAJC6,
CHL1, SV2B, SLC2A13, SHC3, SGTB, BMPR2, ATRNL1, WDR47, AKAP11, FAM199X, RAP2A, ATP9A, FRMPD4, SPTAN1, TRIP12, YWHAG, WDFY3, RUFY3, CHRNB2, KIF1B, SLC1A1, CTNNA2, CALM1, NRSN1, ARPP19,
CPE, SGIP1, PLCG2, KLHL11, NAP1L3, MOAP1, OPA1, ATP2B1, HERC1, PCDH10, CLASP2, SLC8A3, FRY, PRKACB, ITFG1, GLS, LPGAT1, INPP5F, RAB6B, NAP1L2, PSD3, CADM2, CSRNP3, NLK, ZYG11B,
NCKAP1, FAM3C, SERPINI1, PEX5L, ATP8A1, LONRF2, GLUD1, CDK14, PIP4K2B, TMX4, ZFYVE9, CDS2, SACS, STXBP5, ACSL3, TM9SF3, HSPA12A, GUCY1A2, SPARCL1, ARHGAP20, NSF, PNMA8A, GDA, CCDC85A, XK,
ARHGAP5, EIF4A2, NAPB, NALCN, CPEB3, EFR3A, TOMM20, SLC9A6, KLC1, SCN2A, FOCAD, RGS7BP, SYT13, AK5, PICALM, PAK3, DNAJB14, CDC50A, NRXN1, GNAQ, ATP2A2, UBL3, LRP1B, PNMA2, ARHGEF9,
RAPGEF4, SESN3, ENC1, SORL1, ST8SIA3, RELCH, SLC1A2, ZMYND11, ARHGAP35, BTBD1, LNPEP, MAP3K5, CHIC1, LSAMP, AKT3, AFF4, MFSD6, RIMS4, ARFGEF3, CDS1, SVOP, RGS4, CLCN3, HS6ST3, NSG2,
RIMBP3, ACSL4, SERTM1, SLC7A14, NIPA1, RAB27B, GABRB2, CSDE1, TMED7, PPP4R4, MAPK8, ATP8A2, IL6ST, GABARAPL1, CREG2, USP5, RIMS1, CEP170, PGM2L1, SHISAL1, DMXL2, HPCAL4, DNM3, ANXA6, MTMR7,
USP32, GABRB3, KRT222, SYT1, TMEM170B, ADO, PIK3R1, ADAM22, USP12, LMO3, WDR7, DOCK9, GSK3B, NEBL, MYCBP2, OSBPL8, KIF3A, CLSTN2, OPTN, HIVEP2, PCDH1, C11orf87, NMNAT2, AP2B1, NF1,
KCNMA1, SYT4, DLG2, TLN2, MKX, WI2-1896O14.1, BPNT2, KCNQ5, RCAN2, FABP3, CDK17, ZDHHC23, TMEM132B, SYT16, NR1D2, NUFIP2, TRIM37, EEIG2, KCNA2, CHN1, PDE4D, LRPPRC, MAPK10, VSNL1, RNF6,
REEP5, GUCY1B1, ZDBF2, SLC23A2, FAM8A1, CNTN5, HECTD1, REPS2, KCTD16, MIB1, HK1, MAP1A, PCDHAC1, LNX1, STRN, FAT3, ARFGEF2, MBNL2, BRINP1, RAPGEF5, PPP3R1, CACNA2D1, PDP1, PRKCB, AARS1,
GRIN2A, GLT1D1, PPP3CB, SERINC3, FAM168A, PRUNE2, NECAP1, SCARB2, GABRG2, DYNC1LI2, RIMS3, ATRN, SUB1, PPM1A, INPP4A, GRM5, ENPP5, APBA1, ADD3, NTRK2, NDUFS1, NECAB1, NAP1L5, TAFA2, CAB39

Transcription factor: ATMIN (ATM interactor)
